Acinetobacter sp. Tol 5: curated Gene Ontology annotations
Source: UniProt-GOA
Evidence codes: EXP inferred from experiment

cell outer membrane (cellular component, GO:0009279)
- omp38 (Outer membrane protein Omp38): located in, EXP PMID:27074146
- ataA (Trimeric autotransporter adhesin AtaA): located in, EXP PMID:23155410; located in, EXP PMID:27074146
- tpgA (Trimeric autotransporter adhesin- and peptidoglycan-associated protein A): located in, EXP PMID:27074146

cell surface (cellular component, GO:0009986)
- ataA: located in, EXP PMID:27074146; located in, EXP PMID:23155410; located in, EXP PMID:27305955

periplasmic space (cellular component, GO:0042597)
- tpgA: located in, EXP PMID:27074146
